Organism: Homo sapiens
Source: Harmonizome dataset GO Biological Process Annotations 2023
Set type: biological process
Association: gene-biological process associations from curated gene annotations
Measurement: association by literature curation

Genes (21):
- CYLD (CYLD lysine 63 deubiquitinase)
- AIFM1 (apoptosis inducing factor mitochondria associated 1)
- PELI1 (pellino E3 ubiquitin protein ligase 1)
- PRKN (parkin RBR E3 ubiquitin protein ligase)
- OGT (O-linked N-acetylglucosamine (GlcNAc) transferase)
- BIRC3 (baculoviral IAP repeat containing 3)
- BIRC2 (baculoviral IAP repeat containing 2)
- CASP6 (caspase 6)
- IGF2BP1 (insulin like growth factor 2 mRNA binding protein 1)
- SPATA2 (spermatogenesis associated 2)
- ITCH (itchy E3 ubiquitin protein ligase)
- YBX3 (Y-box binding protein 3)
- RIPK1 (receptor interacting serine/threonine kinase 1)
- CFLAR (CASP8 and FADD like apoptosis regulator)
- RIPK3 (receptor interacting serine/threonine kinase 3)
- ARHGEF2 (Rho/Rac guanine nucleotide exchange factor 2)
- PARP1 (poly(ADP-ribose) polymerase 1)
- SLC25A4 (solute carrier family 25 member 4)
- ADPRS (ADP-ribosylserine hydrolase)
- FZD9 (frizzled class receptor 9)
- CASP8 (caspase 8)

Gene set: regulation of necroptotic process
Any process that modulates the rate, frequency or extent of a necroptotic process, a necrotic cell death process that results from the activation of endogenous cellular processes, such as signaling involving death domain receptors or Toll-like receptors. (Gene Ontology, GO_0060544)
Link: http://amigo.geneontology.org/amigo/term/GO_0060544
